Disease: nephrotic syndrome
Species: Xenopus tropicalis
Database: Alliance of Genome Resources disease annotations
Description: A nephrosis characterized by marked increase in glomerular protein permeability resulting in marked elevation of urine protein levels, hypoalbuminemia, hyperlipidemia, and hypercoagulability.
Identifier: DOID:1184
Synonyms: Nephrotic Syndromes
Parent terms: is a syndrome; is a nephrosis
Child terms with annotated genes: Schimke immuno-osseous dysplasia (1); Pierson syndrome (1); lipoid nephrosis (7); familial nephrotic syndrome (34)
Evidence codes: IEA electronic annotation

Associated genes (65):
- a2mb (alpha-2-macroglobulin B): marker via orthology, IEA based on A2m (Rno)
- acat1 (acetyl-CoA acetyltransferase 1): marker via orthology, IEA based on Acat1 (Rno)
- ace (angiotensin I converting enzyme): implicated via orthology, IEA based on Ace (Rno)
- alb (albumin): implicated via orthology, IEA based on ALB (Hsa)
- alox5 (arachidonate 5-lipoxygenase): implicated via orthology, IEA based on Alox5 (Rno)
- apoa1 (apolipoprotein A-I): marker via orthology, IEA based on Apoa1 (Rno)
- apob (apolipoprotein B): marker via orthology, IEA based on Apob (Rno)
- apoe (apolipoprotein E): marker via orthology, IEA based on APOE (Hsa)
- arhgdia (Rho GDP dissociation inhibitor (GDI) alpha): implicated via orthology, IEA based on Arhgdia (Mmu)
- bglap (bone gamma-carboxyglutamate protein): marker via orthology, IEA based on BGLAP (Hsa)
- cd2ap (CD2-associated protein): implicated via orthology, IEA based on cindr (Dme)
- cfi (complement factor I): marker via orthology, IEA based on CFI (Hsa)
- cfl1 (cofilin 1 (non-muscle)): marker via orthology, IEA based on Cfl1 (Rno)
- cmip (c-Maf inducing protein): implicated via orthology, IEA based on CMIP (Hsa)
- coq2 (coenzyme Q2 4-hydroxybenzoate polyprenyltransferase): implicated via orthology, IEA based on Coq2 (Dme)
- coq6 (coenzyme Q6 monooxygenase): implicated via orthology, IEA based on COQ6 (Sce), Coq6 (Dme)
- coq8a (coenzyme Q8A): implicated via orthology, IEA based on Coq8 (Dme)
- coq8b (coenzyme Q8B): implicated via orthology, IEA based on Coq8 (Dme)
- cpb2 (carboxypeptidase B2): marker via orthology, IEA based on CPB2 (Hsa)
- ctns (cystinosin, lysosomal cystine transporter): implicated via orthology, IEA based on CTNS (Hsa)
- ctsl (cathepsin L): marker via orthology, IEA based on Ctsl (Rno)
- ddc (dopa decarboxylase): marker via orthology, IEA based on Ddc (Rno)
- dgat1 (diacylglycerol O-acyltransferase 1): marker via orthology, IEA based on Dgat1 (Rno)
- ece1 (endothelin converting enzyme 1): marker via orthology, IEA based on Ece1 (Rno)
- ednra (endothelin receptor type A): marker via orthology, IEA based on Ednra (Rno)
- epo (erythropoietin): implicated via orthology, IEA based on EPO (Hsa)
- fat1 (FAT atypical cadherin 1): implicated via orthology, IEA based on Fat1 (Mmu)
- gapvd1 (GTPase activating protein and VPS9 domains 1): implicated via orthology, IEA based on Gapvd1 (Dme)
- gpam (glycerol-3-phosphate acyltransferase, mitochondrial): marker via orthology, IEA based on Gpam (Rno)
- gpx1 (glutathione peroxidase 1): marker via orthology, IEA based on Gpx1 (Rno)
- gpx3 (glutathione peroxidase 3): marker via orthology, IEA based on GPX3 (Hsa), Gpx3 (Rno)
- gpx4 (glutathione peroxidase 4): marker via orthology, IEA based on GPX4 (Hsa)
- igfals (insulin like growth factor binding protein acid labile subunit): marker via orthology, IEA based on IGFALS (Hsa)
- il1b (interleukin 1 beta): implicated via orthology, IEA based on IL1B (Hsa) | marker via orthology, IEA based on IL1B (Hsa), Il1b (Rno)
- itsn2 (intersectin 2): implicated via orthology, IEA based on Itsn2 (Mmu)
- kcnj1 (potassium inwardly rectifying channel subfamily J member 1): marker via orthology, IEA based on Kcnj1 (Rno)
- kirrel1 (kirre like nephrin family adhesion molecule 1): implicated via orthology, IEA based on kirre (Dme), syg-1 (Cel)
- kirrel2 (kirre like nephrin family adhesion molecule 2): implicated via orthology, IEA based on kirre (Dme), syg-1 (Cel)
- kirrel3 (kirre like nephrin family adhesion molecule 3): implicated via orthology, IEA based on kirre (Dme), syg-1 (Cel)
- lipc (lipase C, hepatic type): implicated via orthology, IEA based on Lipc (Rno)
- LOC101730739 (sterol O-acyltransferase 2): marker via orthology, IEA based on Soat2 (Rno)
- LOC105946938 (interleukin-1 beta-like): implicated via orthology, IEA based on IL1B (Hsa) | marker via orthology, IEA based on IL1B (Hsa), Il1b (Rno)
- mpv17 (mitochondrial inner membrane protein MPV17): implicated via orthology, IEA based on Mpv17 (Mmu)
- nfkbia (NFKB inhibitor alpha): marker via orthology, IEA based on NFKBIA (Hsa)
- nos1 (nitric oxide synthase 1): marker via orthology, IEA based on Nos1 (Rno)
- nphs1 (NPHS1 nephrin): implicated via orthology, IEA based on Nphs1 (Mmu), nphs1 (Dre), sns (Dme), syg-2 (Cel) | marker via orthology, IEA based on Nphs1 (Rno)
- nphs2 (NPHS2 podocin): implicated via orthology, IEA based on Nphs2 (Mmu) | marker via orthology, IEA based on Nphs2 (Rno)
- nr3c1 (nuclear receptor subfamily 3 group C member 1): marker via orthology, IEA based on NR3C1 (Hsa)
- pla2g7 (phospholipase A2 group VII): marker via orthology, IEA based on PLA2G7 (Hsa), Pla2g7 (Rno)
- plce1 (phospholipase C epsilon 1): implicated via orthology, IEA based on PLCE1 (Hsa)
- ppargc1a (PPARG coactivator 1 alpha): marker via orthology, IEA based on Ppargc1a (Rno)
- ptgs2 (prostaglandin-endoperoxide synthase 2): implicated via orthology, IEA based on Ptgs2 (Rno)
- scnn1a (sodium channel, non voltage gated 1 alpha subunit): implicated via orthology, IEA based on Scnn1a (Rno)
- scnn1b (sodium channel, non voltage gated 1 beta subunit): implicated via orthology, IEA based on Scnn1b (Rno)
- scnn1g (sodium channel, non voltage gated 1 gamma subunit): marker via orthology, IEA based on Scnn1g (Rno)
- serpinc1 (serpin peptidase inhibitor, clade C (antithrombin), member 1): marker via orthology, IEA based on SERPINC1 (Hsa); IEA based on Serpinc1 (Rno)
- sgpl1 (sphingosine-1-phosphate lyase 1): implicated via orthology, IEA based on Sply (Dme)
- sh3d21 (SH3 domain containing 21): implicated via orthology, IEA based on cindr (Dme)
- sh3kbp1 (SH3-domain kinase binding protein 1): implicated via orthology, IEA based on cindr (Dme)
- smad1 (SMAD family member 1): marker via orthology, IEA based on Smad1 (Rno)
- soat2 (sterol O-acyltransferase 2): marker via orthology, IEA based on Soat2 (Rno)
- sod2 (superoxide dismutase 2): marker via orthology, IEA based on SOD2 (Hsa)
- tnfrsf11b (tumor necrosis factor receptor superfamily member 11b): marker via orthology, IEA based on TNFRSF11B (Hsa)
- vldlr (very low density lipoprotein receptor): marker via orthology, IEA based on Vldlr (Rno)
- XB5857568 (provisional ortholog of apolipoprotein A1): marker via orthology, IEA based on Apoa1 (Rno)

Further genes annotated to more specific terms (32):
anxa5 avil cdkn1a daam2 dgke emp2 kank2 kat2a kat2b lama5 lgals1 lgals1.2 lgals1.3 lgals1.4 LOC101735026 LOC116411671 magi2 nos1ap nup107 nup133 nup205 nup85 nup93 ptpro smarcal1
stat6 tbc1d8 tbc1d9 tbc1d9b tns2 trpc6 wt1
